Organism: Homo sapiens
Source: Enrichr library Elsevier Pathway Collection
Set type: genes taking part in a curated pathway
Resource: http://www.transgene.ru/disease-pathways/

Genes (12):
- TGFA (transforming growth factor alpha)
- MGLL (monoglyceride lipase)
- GIP (gastric inhibitory polypeptide)
- PNLIP (pancreatic lipase)
- LIPF (lipase F, gastric type)
- GATA6 (GATA binding protein 6)
- PPARG (peroxisome proliferator activated receptor gamma)
- ANGPTL3 (angiopoietin like 3)
- SLC27A1 (solute carrier family 27 member 1)
- EGF (epidermal growth factor)
- HES1 (hes family bHLH transcription factor 1)
- LEP (leptin)

Set: Gastric and Pancreatic Lipase Function
